Disease: heroin dependence
Species: Xenopus tropicalis
Database: Alliance of Genome Resources disease annotations
Description: An opiate dependence that involves the continued use of heroin despite problems related to use of the substance.
Identifier: DOID:9976
Synonyms: heroin abuse; heroin addiction
Parent terms: is a opiate dependence
Evidence codes: IEA electronic annotation

Associated genes (69):
- aldh2 (aldehyde dehydrogenase 2 family member): implicated via orthology, IEA based on ALDH2 (Hsa)
- cyp2a6.6 (cytochrome P450 family 2 subfamily A member 6 gene 6): implicated via orthology, IEA based on CYP2B6 (Hsa)
- ngf (nerve growth factor): marker via orthology, IEA based on NGF (Hsa)
- crhr1.2 (corticotropin releasing hormone receptor 1, gene 2): marker via orthology, IEA based on Crhr1 (Rno)
- crhbp (corticotropin releasing hormone binding protein): implicated via orthology, IEA based on CRHBP (Hsa)
- drd1 (dopamine receptor D1): marker via orthology, IEA based on Drd1 (Rno)
- crh (corticotropin releasing hormone): marker via orthology, IEA based on Crh (Rno)
- pdyn (prodynorphin): implicated via orthology, IEA based on PDYN (Hsa)
- ctnnb1 (catenin beta 1): marker via orthology, IEA based on Ctnnb1 (Rno)
- oprl1 (opiate receptor-like 1): implicated via orthology, IEA based on Oprl1 (Rno); IEA based on OPRL1 (Hsa)
- crh.2 (corticotropin releasing hormone gene 2): marker via orthology, IEA based on Crh (Rno)
- gad1 (glutamate decarboxylase 1): implicated via orthology, IEA based on GAD1 (Hsa)
- cyp2a6.5 (cytochrome P450 family 2 subfamily A member 6 gene 5): implicated via orthology, IEA based on CYP2B6 (Hsa)
- gabrg2 (gamma-aminobutyric acid (GABA) A receptor, gamma 2): implicated via orthology, IEA based on GABRG2 (Hsa)
- ankk1 (ankyrin repeat and kinase domain containing 1): implicated via orthology, IEA based on ANKK1 (Hsa)
- chrm2 (cholinergic receptor, muscarinic 2): implicated via orthology, IEA based on CHRM2 (Hsa)
- nr3c1 (nuclear receptor subfamily 3 group C member 1): implicated via orthology, IEA based on NR3C1 (Hsa)
- bche (butyrylcholinesterase): marker via orthology, IEA based on BCHE (Hsa)
- oprm1 (opioid receptor, mu 1): implicated via orthology, IEA based on OPRM1 (Hsa)
- ttc12 (tetratricopeptide repeat domain 12): implicated via orthology, IEA based on TTC12 (Hsa)
- abat (4-aminobutyrate aminotransferase): implicated via orthology, IEA based on Abat (Rno)
- oprk1 (opioid receptor kappa 1): implicated via orthology, IEA based on OPRK1 (Hsa), Oprk1 (Rno)
- tnf (tumor necrosis factor): marker via orthology, IEA based on Tnf (Rno)
- gad2 (glutamate decarboxylase 2): implicated via orthology, IEA based on GAD2 (Hsa)
- creb1 (cAMP responsive element binding protein 1): implicated via orthology, IEA based on CREB1 (Hsa), Creb1 (Rno)
- tph2 (tryptophan hydroxylase 2): implicated via orthology, IEA based on TPH2 (Hsa)
- cyp2a6.10 (cytochrome P450 family 2 subfamily A member 6 gene 10): implicated via orthology, IEA based on CYP2B6 (Hsa)
- atp2b1 (ATPase, Ca++ transporting, plasma membrane 1): marker via orthology, IEA based on Atp2b1 (Rno)
- arrb2 (arrestin beta 2): implicated via orthology, IEA based on ARRB2 (Hsa)
- gdnf (glial cell derived neurotrophic factor): implicated via orthology, IEA based on GDNF (Hsa)
- gabrb3 (gamma-aminobutyric acid (GABA) A receptor, beta 3): implicated via orthology, IEA based on GABRB3 (Hsa)
- grin2b (glutamate receptor, ionotropic, N-methyl D-aspartate 2B): marker via orthology, IEA based on Grin2b (Rno)
- kcnj6 (potassium inwardly rectifying channel subfamily J member 6): implicated via orthology, IEA based on KCNJ6 (Hsa)
- drd4 (dopamine receptor D4): implicated via orthology, IEA based on DRD4 (Hsa)
- adra1a (adrenoceptor alpha 1A): implicated via orthology, IEA based on ADRA1A (Hsa)
- cyp2a6.4 (cytochrome P450 family 2 subfamily A member 6 gene 4): implicated via orthology, IEA based on CYP2B6 (Hsa)
- cyp2a6.8 (cytochrome P450 family 2 subfamily A member 6 gene 8): implicated via orthology, IEA based on CYP2B6 (Hsa)
- htr3a (5-hydroxytryptamine (serotonin) receptor 3A, ionotropic): implicated via orthology, IEA based on HTR3A (Hsa)
- LOC100494295 (cholinesterase): marker via orthology, IEA based on BCHE (Hsa)
- grm2 (glutamate receptor, metabotropic 2): implicated via orthology, IEA based on Grm2 (Rno)
- comt (catechol-O-methyltransferase): implicated via orthology, IEA based on COMT (Hsa)
- grin2a (glutamate receptor, ionotropic, N-methyl D-aspartate 2A): implicated via orthology, IEA based on GRIN2A (Hsa)
- fas (Fas cell surface death receptor): marker via orthology, IEA based on Fas (Rno)
- slc6a3 (solute carrier family 6 (neurotransmitter transporter), member 3): marker via orthology, IEA based on Slc6a3 (Rno)
- drd2 (dopamine receptor D2): implicated via orthology, IEA based on DRD2 (Hsa) | marker via orthology, IEA based on Drd2 (Rno)
- bdnf (brain-derived neurotrophic factor): marker via orthology, IEA based on BDNF (Hsa)
- gabbr1 (gamma-aminobutyric acid (GABA) B receptor, 1): implicated via orthology, IEA based on GABBR1 (Hsa)
- ap2m1 (adaptor related protein complex 2 subunit mu 1): marker via orthology, IEA based on Ap2m1 (Rno)
- akt1 (AKT serine/threonine kinase 1): implicated via orthology, IEA based on Akt1 (Rno)
- ntrk2 (neurotrophic receptor tyrosine kinase 2): implicated via orthology, IEA based on NTRK2 (Hsa)
- ache (acetylcholinesterase (Cartwright blood group)): implicated via orthology, IEA based on ACHE (Hsa)
- th (tyrosine hydroxylase): implicated via orthology, IEA based on TH (Hsa)
- cyp2a6.9 (cytochrome P450 family 2 subfamily A member 6 gene 9): implicated via orthology, IEA based on CYP2B6 (Hsa)
- penk (proenkephalin): implicated via orthology, IEA based on Penk (Rno)
- gria1 (glutamate receptor, ionotropic, AMPA 1): marker via orthology, IEA based on GRIA1 (Hsa), Gria1 (Rno)
- cyp2a6.2 (cytochrome P450 family 2 subfamily a member 6 gene 2): implicated via orthology, IEA based on CYP2B6 (Hsa)
- comt.2 (catechol-O-methyltransferase gene 2): implicated via orthology, IEA based on COMT (Hsa)
- il6 (interleukin 6): marker via orthology, IEA based on Il6 (Rno)
- pomc (proopiomelanocortin): marker via orthology, IEA based on Pomc (Rno)
- LOC100135405 (uncharacterized LOC100135405): implicated via orthology, IEA based on COMT (Hsa)
- grm5 (glutamate receptor, metabotropic 5): implicated via orthology, IEA based on Grm5 (Rno)
- gria2 (glutamate receptor, ionotropic, AMPA 2): marker via orthology, IEA based on Gria2 (Rno)
- cnr1 (cannabinoid receptor 1 (brain)): implicated via orthology, IEA based on CNR1 (Hsa)
- gria3 (glutamate receptor, ionotropic, AMPA 3): marker via orthology, IEA based on Gria3 (Rno)
- fosb (FBJ murine osteosarcoma viral oncogene homolog B): implicated via orthology, IEA based on Fosb (Rno) | marker via orthology, IEA based on Fosb (Rno)
- oprd1 (opioid receptor delta 1): implicated via orthology, IEA based on OPRD1 (Hsa)
- hcrt (hypocretin (orexin) neuropeptide precursor): implicated via orthology, IEA based on HCRT (Hsa)
- cyp2a6.7 (cytochrome P450 family 2 subfamily A member 6 gene 7): implicated via orthology, IEA based on CYP2B6 (Hsa)
- npy5r (neuropeptide Y receptor Y5): implicated via orthology, IEA based on NPY5R (Hsa)
